Organism: Homo sapiens
Source: singleCellBase
Tissue: Heart

Markers, PMID 31835037 (1):
ALDH1A1

Cell type: Schwann cells, Heart
Subtypes: Schwann progenitors
Papers: A Spatiotemporal Organ-Wide Gene Expression and Cell Atlas of the Developing Human Heart
